GO term: cerebral cortex GABAergic interneuron differentiation
Species: Rattus norvegicus
Database: Gene Ontology annotations
Description: The process in which a relatively unspecialized cell acquires specialized features of a GABAergic interneuron residing in the cerebral cortex.
Identifier: GO:0021892
Parent terms: is a cerebral cortex neuron differentiation; is a GABAergic neuron differentiation
Child terms with annotated genes: cerebral cortex GABAergic interneuron fate commitment (2); cerebral cortex GABAergic interneuron development (8)
Aspect: biological process
Evidence codes: IEA electronic annotation; ISO sequence orthology

Genes annotated directly (4):
- Ascl1 (achaete-scute family bHLH transcription factor 1): involved in, IEA; ISO
- Dlx1 (distal-less homeobox 1): acts upstream of or within, ISO
- Dlx2 (distal-less homeobox 2): acts upstream of or within, ISO
- Nkx2-1 (NK2 homeobox 1): acts upstream of or within, ISO

Further genes annotated to more specific terms (8):
Drd1 Cntn2 Drd2 Arx Lhx6 Rac3 Fezf2 Rac1
